iron chaperone activity
Escherichia coli K-12, Gene Ontology annotations

Directly binding to and delivering iron ions to a target protein.

Identifier: GO:0034986
Synonyms: iron carrier activity
Parent terms: is a metallochaperone activity
Aspect: molecular function
Evidence codes: IDA direct assay; IMP mutant phenotype

Genes annotated directly (1):
- iscA (iron-sulfur cluster insertion protein IscA): enables, IDA PMID:14720122; IMP PMID:15247288
